GO term: regulation of dendrite morphogenesis
Species: Bos taurus
Database: Gene Ontology annotations
Description: Any process that modulates the frequency, rate or extent of dendrite morphogenesis.
Identifier: GO:0048814
Parent terms: is a regulation of anatomical structure morphogenesis; is a regulation of dendrite development
Regulates: regulates dendrite morphogenesis
Child terms with annotated genes: negative regulation of dendrite morphogenesis (2); positive regulation of dendrite morphogenesis (14)
Aspect: biological process
Evidence codes: IBA biological aspect of ancestor; IEA electronic annotation; ISS sequence or structural similarity

Genes annotated directly (2):
- NEDD4 (NEDD4 E3 ubiquitin protein ligase): involved in, IBA; IEA
- SDC2 (syndecan 2): involved in, ISS

Genes annotated directly: involved in, IEA (5):
- SEMA4D (semaphorin 4D)
- SARM1 (sterile alpha and TIR motif containing 1)
- ADGRB3 (adhesion G protein-coupled receptor B3)
- TNIK (TRAF2 and NCK interacting kinase)
- RAP2A (RAP2A, member of RAS oncogene family)

Genes annotated directly: involved in, IBA (5):
- EFHC2 (EF-hand domain containing 2)
- HECW1 (HECT, C2 and WW domain containing E3 ubiquitin protein ligase 1)
- NEDD4L (NEDD4 like E3 ubiquitin protein ligase)
- LZTS1 (leucine zipper tumor suppressor 1)
- HECW2 (HECT, C2 and WW domain containing E3 ubiquitin protein ligase 2)

Further genes annotated to more specific terms (16):
- ANKRD27 (ankyrin repeat domain 27)
- CAMK2B (calcium/calmodulin dependent protein kinase II beta)
- CAPRIN1 (cell cycle associated protein 1)
- CAPRIN2 (caprin family member 2)
- CDKL3 (cyclin dependent kinase like 3)
- CUL7 (cullin 7)
- CUX2 (cut like homeobox 2)
- DHX36 (DEAH-box helicase 36)
- FBXW8 (F-box and WD repeat domain containing 8)
- GORASP1 (golgi reassembly stacking protein 1)
- OBSL1 (obscurin like cytoskeletal adaptor 1)
- PAFAH1B1 (platelet activating factor acetylhydrolase 1b regulatory subunit 1)
- RAB21 (RAB21, member RAS oncogene family)
- RAPGEF2 (Rap guanine nucleotide exchange factor 2)
- RELN (reelin)
- SS18L1 (SS18L1 subunit of BAF chromatin remodeling complex)
